# secretion by lung epithelial cell involved in lung growth

Organism: Macaca mulatta
Source: Gene Ontology annotations
Aspect: biological process
Evidence codes: IEA electronic annotation

The controlled release of liquid by a lung epithelial cell that contributes to an increase in size of the lung as part of its development.

Genes annotated directly (2):
- FGF10 (fibroblast growth factor 10): involved in, IEA
- FGF7 (fibroblast growth factor 7): involved in, IEA

Identifier: GO:0061033
Parent terms: is a secretion by cell; part of lung growth
